# 3'-5' DNA helicase activity (GO:0043138)

Organism: Saccharomyces cerevisiae
Source: YeastEnrichr library GO Molecular Function 2018
Set type: genes annotated to a Gene Ontology molecular function

Genes (19):
INO80, MCM4, CDC45, ARP4, ARP5, RVB2, SRS2, SGS1, SSL2, ARP8, HMI1, PSF2, RVB1, MCM7, SLD5, HRQ1, PSF1, MCM6, MPH1
